TG(20:2n6/20:1(11Z)/20:5(5Z,8Z,11Z,14Z,17Z))
Homo sapiens, Harmonizome dataset HMDB Metabolites of Enzymes

Link: http://www.hmdb.ca/metabolites/HMDB53416
Set type: metabolite
Association: protein-metabolite associations by manual literature curation
Measurement: association by literature curation

Genes (34):
APOA1, APOA4, APOA5, APOB, APOC3, APOE, CD36, CEL, CES1, CETP, CPT1A, CPT1B, CPT2, DGAT1, DGAT2, LIPA, LIPC, LIPE, LIPF, LIPG, LPL, MGLL, MOGAT1, MOGAT2, MOGAT3,
MTTP, P4HB, PLB1, PNLIP, PNLIPRP1, PNLIPRP2, PNPLA3, PNPLA4, SLC27A1
